congenital disorder of glycosylation type II
Homo sapiens, Alliance of Genome Resources disease annotations

A congenital disorder of glycosylation that involves malfunctioning trimming or processing of the protein-bound oligosaccharide chain.

Identifier: DOID:0050571
Synonyms: CDG II; CDGII; congenital disorder of glycosylation type 2
Parent terms: is a congenital disorder of glycosylation
Child terms with annotated genes: congenital disorder of glycosylation type IIbb (1); congenital disorder of glycosylation type IIr (1); congenital disorder of glycosylation type IIt (1); congenital disorder of glycosylation type IIv (1); congenital disorder of glycosylation type IIw (1); congenital disorder of glycosylation type IIy (1); congenital disorder of glycosylation type IIz (1); congenital disorder of glycosylation type IIa (1); congenital disorder of glycosylation type IIb (1); congenital disorder of glycosylation type IIc (2); congenital disorder of glycosylation type IId (1); congenital disorder of glycosylation type IIe (1); congenital disorder of glycosylation type IIf (1); congenital disorder of glycosylation type IIg (1); congenital disorder of glycosylation type IIh (1); congenital disorder of glycosylation type IIi (1); congenital disorder of glycosylation type IIj (2); congenital disorder of glycosylation type IIk (1); congenital disorder of glycosylation type IIl (1); congenital disorder of glycosylation type IIm (1); congenital disorder of glycosylation type IIn (1); congenital disorder of glycosylation type IIo (1); congenital disorder of glycosylation type IIp (1); congenital disorder of glycosylation type IIq (1); immunodeficiency 47 (1)
Evidence codes: IAGP association of genotype and phenotype; IEA electronic annotation

Associated genes (4):
- SLC35C1 (solute carrier family 35 member C1): implicated via orthology, IEA based on Gfr (Dme)
- STX5 (syntaxin 5): implicated, IAGP
- TMEM165 (transmembrane protein 165): implicated via orthology, IEA based on GDT1 (Sce)
- UGGT1 (UDP-glucose glycoprotein glucosyltransferase 1): implicated, IAGP

Further genes annotated to more specific terms (25):
GMDS, COG5, SLC39A8, CTNS, COG1, CAMLG, SLC37A4, COG7, MOGS, COG2, SLC35A2, ATP6AP1, COG6, B4GALT1, VMA12, ATP6AP2, MGAT2, GET4, COG3, SLC35A1, GALNT2, VMA22, EDEM3, COG4, COG8
